# DNA replication

Organism: Candida tropicalis MYA-3404
Source: Gene Ontology annotations
Aspect: biological process
Evidence codes: IEA electronic annotation

The cellular metabolic process in which a cell duplicates one or more molecules of DNA. DNA replication begins when specific sequences, known as origins of replication, are recognized and bound by the origin recognition complex, and ends when the original DNA molecule has been completely duplicated and the copies topologically separated. The unit of replication usually corresponds to the genome of the cell, an organelle, or a virus. The template for replication can either be an existing DNA molecule or RNA.

Genes annotated directly: acts upstream of or within, IEA (35):
CDC46 CDC47 CDC54 CTRG_00701 CTRG_02042 CTRG_02631 CTRG_02847 CTRG_03391 CTRG_04155 CTRG_04401 CTRG_05491 DPB2 HYS2 LIG4 MCM2 MCM3 MCM6 ORC1 ORC3 ORC4 POL1 POL2 POL3 POL32 PSF2
REV3 RFA1 RFC1 RFC2 RFC3 RFC5 RIM1 RNR1 RNR3 SGS1

Further genes annotated to more specific terms (7):
- CTRG_03903 (deoxycytidyl transferase)
- GCF1 (Gcf1p)
- CDC45 (DNA replication initiation factor)
- CTRG_02136 (uncharacterized protein)
- PRI2 (DNA primase subunit)
- CTRG_06141 (DNA primase subunit)
- DNA2 (bifunctional ATP-dependent DNA helicase/ssDNA endodeoxyribonuclease)

Identifier: GO:0006260
Parent terms: is a DNA metabolic process
Child terms with annotated genes: DNA-templated DNA replication (15); DNA damage tolerance (1); DNA synthesis involved in DNA replication (2)
